# negative regulation of telomere maintenance (GO:0032205)

Organism: Mus musculus
Source: miEAA, GO Annotations indirect mature

microRNAs (29):
mmu-miR-105 mmu-miR-149-5p mmu-miR-150-5p mmu-miR-1933-5p mmu-miR-1971 mmu-miR-1981-5p mmu-miR-291a-3p mmu-miR-294-3p mmu-miR-295-3p mmu-miR-302a-3p mmu-miR-302b-3p mmu-miR-302d-3p mmu-miR-3059-5p mmu-miR-3073a-5p mmu-miR-3110-5p mmu-miR-3113-5p mmu-miR-3474 mmu-miR-466d-5p mmu-miR-466i-5p mmu-miR-466k mmu-miR-466l-5p mmu-miR-470-5p mmu-miR-499-5p mmu-miR-5125 mmu-miR-5127
mmu-miR-679-5p mmu-miR-686 mmu-miR-7b-5p mmu-miR-881-3p
